carotene metabolic process
Mus musculus, Gene Ontology annotations

The chemical reactions and pathways involving carotenes, hydrocarbon carotenoids.

Identifier: GO:0016119
Synonyms: carotene metabolism
Parent terms: is a terpene metabolic process
Child terms with annotated genes: carotene catabolic process (2); beta-carotene metabolic process (1)
Aspect: biological process
Evidence codes: IDA direct assay; IEA electronic annotation; ISO sequence orthology

Genes annotated directly (1):
- Bco2 (beta-carotene oxygenase 2): involved in, IDA PMID:11278918; IEA; ISO

Further genes annotated to more specific terms (1):
Bco1
